Disease: platelet-type bleeding disorder 10
Species: Rattus norvegicus
Database: Rat Genome Database disease ontology annotations
Description: A blood platelet disease characterized by autosomal recessive inheritance of variable bleeding tendency, thrombocytopenia, giant platelets, and prolonged bleeding times that has material basis in homozygous or compound heterozygous mutation in the CD36 antigen gene on chromosome 7q21.
Identifier: DOID:0111046
Synonyms: BDPLT10; CD36 Deficiency; platelet glycoprotein IV deficiency
Parent terms: is a autosomal recessive disease; is a blood platelet disease; is a Inherited Blood Coagulation Disease
Evidence codes: ISO sequence orthology; ISS sequence or structural similarity

Genes annotated directly (2):
- Cd36 (CD36 molecule): ISO from CTD; ISO from OMIM; ISO from ClinVar PMID:10946357; 1 more
- Serpine1 (serpin family E member 1): severity, ISO PMID:18820218
